Organism: Homo sapiens
Source: miEAA, GO Annotations indirect mature

microRNAs (39):
- hsa-miR-9500
- hsa-miR-6756-5p
- hsa-miR-4781-3p
- hsa-miR-6893-5p
- hsa-miR-1293
- hsa-miR-6754-5p
- hsa-miR-1270
- hsa-miR-4270
- hsa-miR-6745
- hsa-miR-6757-5p
- hsa-miR-6134
- hsa-miR-6808-5p
- hsa-miR-4690-5p
- hsa-miR-3127-5p
- hsa-miR-506-5p
- hsa-miR-6766-5p
- hsa-miR-7515
- hsa-miR-5196-5p
- hsa-miR-3665
- hsa-miR-4514
- hsa-miR-6769a-5p
- hsa-miR-4692
- hsa-miR-4683
- hsa-miR-4747-5p
- hsa-miR-6769b-5p
- hsa-miR-6880-5p
- hsa-miR-3154
- hsa-miR-620
- hsa-miR-4736
- hsa-miR-541-3p
- hsa-miR-26b-5p
- hsa-miR-4441
- hsa-miR-940
- hsa-miR-654-5p
- hsa-miR-211-3p
- hsa-miR-363-5p
- hsa-miR-4483
- hsa-miR-6748-5p
- hsa-miR-3185

microRNA set: pressure natriuresis (GO:0003095)
